# regulation of glomerular mesangial cell proliferation (GO:0072124)

Organism: Homo sapiens
Source: miEAA, GO Annotations indirect mature

microRNAs (14):
- hsa-let-7d-5p
- hsa-miR-130b-5p
- hsa-miR-203a-5p
- hsa-miR-221-3p
- hsa-miR-29b-3p
- hsa-miR-4753-3p
- hsa-miR-4768-5p
- hsa-miR-514a-3p
- hsa-miR-514b-3p
- hsa-miR-6809-3p
- hsa-miR-6817-3p
- hsa-miR-6833-3p
- hsa-miR-6873-3p
- hsa-miR-7110-3p
